Organism: Saccharomyces cerevisiae S288C
Source: Saccharomyces Genome Database phenotype annotations

Genes whose perturbation gives this phenotype (1):
- ARG81 (Arg81p): null, classical genetics, no growth on ornithine as sole nitrogen source PMID:3884975

Further genes annotated to more specific terms (119):
ACO1, ADE1, ADE12, ADE2, ADE3, ADE4, ADE57, ADE6, ADE8, ARG1, ARG2, ARG3, ARG4, ARG56, ARG82, ARO1, ARO2, BUD16, BUD25, BUR2, CAR1, CBF1, CDC40, CGR1, CHC1,
CPA1, CPA2, CTK3, CYS4, DAL1, DAL2, DAL4, DAL5, DPL1, DUR12, ECM25, ECM29, FAB1, FCY1, FCY22, FIT2, FRE3, GCV3, GGC1, GND1, GON7, HMF1, HOM2, HOM6, IBA57,
ILV1, ISY1, KCS1, LOC1, MET1, MET10, MET14, MET16, MET17, MET18, MET28, MET3, MET5, MET6, MET7, MET8, MSC1, NPL6, OPI3, ORT1, PEP7, PHA2, POS5, PRP18, PUT1,
PUT2, QCR10, RIB4, RNR1, ROX3, RPS24B, SER1, SER2, SHR3, SOD1, STB5, TED1, THR1, THR4, TIF2, TKL1, TNA1, TRK1, TRM1, TRM13, TRP2, TRP3, TRP4, TRP5, TYR1,
VAM6, VMA1, VMA10, VMA13, VMA2, VPS28, VPS3, VPS34, VPS45, VPS65, VPS9, YDR008C, YDR442W, YEA4, YER068C-A, YER091C-A, YER137C, YOR302W, ZWF1

Phenotype: utilization of nitrogen source: absent
The ability to utilize the specified compound as a source of nitrogen.
Child terms with annotated genes: utilization of nitrogen source: absent (glycine) (1); utilization of nitrogen source: absent (allantoin) (112); utilization of nitrogen source: absent (allantoate) (2); utilization of nitrogen source: absent (urea) (1); utilization of nitrogen source: absent (ureidoglycolic acid) (1); utilization of nitrogen source: absent (L-proline) (1); utilization of nitrogen source: absent (ornithine) (1); utilization of nitrogen source: absent (proline) (2); utilization of nitrogen source: absent (Ala-Leu) (1); utilization of nitrogen source: absent (Ala-Tyr) (1); utilization of nitrogen source: absent (arginine) (1)
